Organism: Rattus norvegicus
Source: Alliance of Genome Resources disease annotations
Evidence codes: IEA electronic annotation

Associated genes (1):
- Dlx3 (distal-less homeobox 3): implicated via orthology, IEA based on DLX3 (Hsa)

Disease: trichodontoosseous syndrome
A syndrome characterized by curly kinky hair at birth, enamel hypoplasia, taurodontism, thickening of cortical bones and variable expression of craniofacial morphology that has material basis in heterozygous mutation in the DLX3 gene on chromosome 17q21.33.
Identifier: DOID:0111565
Synonyms: TDO; TDO syndrome; tricho-dento-osseous syndrome
Parent terms: is a autosomal dominant disease; is a syndrome; is a hair disease; is a dental enamel hypoplasia; is a Craniofacial Abnormalities
